FAM72A (Homo sapiens): relations recorded in MSigDB transcription factor motif sets

FAM72A has its expression controlled by E2F1; FOXJ2; FOXO4; GATA1; GATA6; MAZ; MIF; SOX9; SP1; ZEB1.